Organism: Homo sapiens
Source: KEA3, ARCHS4.coexp library
Content: genes co-expressed with the kinase across public RNA-seq samples

Co-expressed genes (300):
A2M ABI3BP ABLIM3 ACO1 ACSL1 ACSL4 ACTN1 ACTR2 ACVRL1 ADAM15 ADAM9 ADD1 ADGRA2 ADGRE5 ADGRF5 ADGRL4 ADH1B ADIPOQ AHNAK AHR AKNA ANGPTL2 ANO6 ANTXR2 ANXA11
ANXA6 AOC3 APLP2 AQP7 ARAP1 ARAP3 ARHGEF1 ARHGEF2 ATP2B4 ATP8B2 BCL9L BMX C1RL C1S CALCOCO1 CAPN2 CAPNS1 CAST CAV1 CAVIN1 CCDC69 CD151 CD248 CD36 CD81
CD93 CDC50A CDH5 CHPF2 CHRDL1 CHST15 CIDEC CLEC14A CLIC4 CLMP CNOT12 COL15A1 COL4A1 COL4A2 COL6A2 CPPED1 CRIM1 CRTAP CTDSP1 CTDSP2 CTSS CYBRD1 DAB2 DDR2 DGAT2
DLC1 DNM2 DOCK6 DOCK9 DYSF ECE1 ECM2 ECSCR EFEMP1 EFHD2 EHBP1L1 EHD2 ELF4 ELK3 EML3 EMP1 ENG EPAS1 ERAP1 ERGIC1 ESYT1 ESYT2 ETS1 FAM120A FAM43A
FBLN2 FBN1 FLI1 FLII FLNA FMNL1 FMO2 FN1 FNDC3B FOSL2 FSTL1 FURIN FZD4 GALNT10 GASK1B GIMAP6 GIMAP8 GNAI2 GNG12 GNS GPAM GPD1 GPIHBP1 GRK2 GSN
H6PD HDAC7 HEG1 HLA-A HLA-B HLA-E HSPG2 IGF2R IGFBP4 IL13RA1 IL1R1 IL4R IL6ST IQGAP1 ISY1-RAB43 ITGA1 ITGA5 ITGAV ITGB1 ITGB5 ITM2B ITPR3 JADE2 JCAD KCTD12
KHNYN KLF13 KLF2 LAMA4 LAMB1 LAMB2 LAMC1 LAMP1 LASP1 LEP LRP1 LRP10 LRRC32 LTBP2 MAP3K3 MBD2 MBNL1 MCAM MCL1 MGAT1 MGAT4B MICAL2 MINK1 MLLT6 MMP14
MMP2 MMRN2 MOGS MSN MVP MYH9 MYO1C MYO9B MYOF NADK NDST1 NEK7 NFE2L1 NIBAN1 NIBAN2 NID1 NOTCH2 NRP1 NT5E NTN4 NUCB1 OSMR PACS1 PALM2AKAP2 PALMD
PARVA PBX2 PBXIP1 PDGFRB PECAM1 PHC2 PICALM PKN1 PLEKHO2 PLIN1 PLOD1 PLSCR4 PLXND1 PNPLA2 PNPLA6 PPM1F PPP1R18 PRKACA PTPRB PTPRM PXDN PXN PYGL RAB35 RAB43
RAB5C RAPGEF1 RASA3 RASSF3 RETSAT ROBO4 RPS6KA2 RPS6KA3 RRBP1 RXRA SBNO2 SDF4 SEC14L1 SEMA3G SEPTIN9 SERPINE1 SH3BP5L SH3D19 SHC1 SKI SLC12A4 SLC16A3 SLC6A6 SLFN5 SMAD3
SNX18 SNX33 SP1 SSH2 STAT3 STAT5B STAT6 STK10 SUN2 SYNE3 SZRD1 TACC1 TAP2 TBC1D2B TEK TFE3 TGFB1 TGOLN2 THBS1 TIE1 TIMP2 TLN1 TLR4 TMBIM1 TNFRSF10B
TNFRSF1A TNS1 TNS2 TPM4 TRAM1 TRAM2 TRANK1 TRARG1 TRIM8 TRIP12 TXNIP UTRN VASP VWF WDR1 WDR81 WDTC1 WIPF1 XPO6 ZBTB4 ZBTB7B ZDHHC18 ZDHHC5 ZDHHC7 ZYX

Kinase: TGFBR2 (transforming growth factor beta receptor 2)
